# C4I

Organism: Homo sapiens
Source: Harmonizome dataset DepMap CRISPR Gene Dependency
Set type: cell line
Association: gene-cell line associations by sensitivity of cell line to gene knockdown
Measurement: relative cell proliferation

Genes (298):
TNKS2, RNF7, LLGL2, GPX1, CUL4A, FLAD1, MMADHC, ZER1, ARIH2, UBE2F, ASAP2, TMEM74B, DCUN1D3, GIPC1, UBE3A, ING5, ACTL9, SACK1H, CLPP, CLPX, TMEM125, RNH1, ATPAF2, KCTD5, TRAF3,
DND1, PPP4R1, CSNK1D, ATP5MJ, ZBTB7B, CLUH, PRDX1, SOCS6, EIPR1, PGLS, TAPT1, MPI, BLM, TEAD3, ATG101, OGFR, CNOT8, YBX2, DNAJC13, USP3, USP16, F2RL3, PITPNB, HMBS, TFG,
ITGA10, UBE2R2, ATAD3B, UCP2, NHLH2, SPTBN5, TMPO, RGS20, AMOTL1, CNGB1, MYO9B, YBEY, RAD50, GTPBP8, CKAP2L, HTRA2, G6PD, NGLY1, ATG9A, YIPF5, SUCO, DDX4, HAL, NPAS2, DDI2,
MCUR1, TNIP1, TECR, SSBP4, GID8, CD84, PCDH1, TNS4, ROM1, COQ5, RHOXF2, GRK2, DGKD, RB1CC1, TP63, GTPBP10, RAB14, LIPT2, TEX9, APPL2, GFM2, LMNB1, IFI6, GDPD3, CUL5,
FBXW7, SEZ6, SLC25A19, SCT, UBE2V2, RAB1A, CCDC166, FKBPL, COPS7A, RBFA, MTCH2, ADGRL1, C1QL4, SFN, MTIF2, VPS36, ERP29, H4C9, ASNS, PEX5, COX19, IER3IP1, PEX6, FBXO11, GPS2,
AP2A1, RHOF, DMRTB1, TMEM98, PRKACA, UAP1, ANGPTL8, COX8A, CAMSAP2, ADAMTS10, SERPINB6, RASAL1, CCDC85B, ANKS1A, MKI67, MTFMT, SCX, CPOX, CERS1, TXNDC2, SMIM17, SFT2D3, MYL6, DHX35, GTSE1,
CTRC, NDUFA9, ASH2L, LIPT1, UNC45A, APOBEC3H, CARMIL2, NRBP2, C19orf25, CAPZA1, UCN, MTIF3, PET100, GADD45GIP1, ZWILCH, LHB, JUNB, UROS, PITRM1, MRPL52, IL1R2, GLMN, FCHO2, RTN4IP1, POLG,
SMARCD1, SPATC1, MRM3, DCAF8, COX16, FRG2C, POPDC2, ATG16L2, PRDX6, ST3GAL3, SCAMP3, MRPL44, COG5, UBE2Q1, LENEP, GTF3C6, PDE12, STARD3, PSME3, CMIP, NDUFV2, LTK, RPRD2, PHGR1, ARID1A,
EGFR, HTT, INTS13, ATP5PO, NARS2, RGR, EPB42, ALDOC, UNC119, YME1L1, DDX1, DCP2, ST6GALNAC6, CENPX, IST1, PTPN3, CLPB, ARHGAP23, TSLIG3B, YTHDF2, DDX28, SLC25A46, GJB6, H3C3, KIAA1549L,
VPS33B, TGFBI, E2F3, IQGAP3, NANOS3, RNF166, IER5, ABRAXAS2, TRUB2, TGIF1, PRDX3, PAXIP1, MECR, DLG3, CBLL1, MRPL51, RETREG3, MPRIP, YAP1, PDCL3, DNAL4, PLA2G4F, EPN1, CSF3, ERLN,
EFHD2, HAS1, OTUB1, MRPL13, TRIP13, PGP, ADAM8, OR52N2, PTP4A1, TMEM167A, AHDC1, SCLY, PARP1, SKIC2, ACAD9, TMEM161A, MAFK, CHST14, CORO7, VPS53, CAMK2B, TBL1XR1, HIC1, CYB561D2, OR2A12,
TMEM51, MSL1, CEPT1, PCBD2, KNTC1, ARHGAP29, ADGRL3, C1QC, NPHP4, MACO1, NDUFA1, PTDSS1, PDSS1, OTUD5, PKN2, ZZZ3, COA6, MRPL46, TRAF2, LEMD2, CTC1, TIPARP, JTB

Link: https://depmap.org/portal/cell_line/ACH-001334
